Organism: Homo sapiens
Source: miEAA, miRBase Seed family mature

microRNAs (1):
hsa-miR-4759

microRNA set: AGGACUA
